autosomal recessive intellectual developmental disorder 48
Danio rerio, Alliance of Genome Resources disease annotations

An autosomal recessive intellectual developmental disorder that has material basis in homozygous mutation in the SLC6A17 gene on chromosome 1p13.

Identifier: DOID:0081212
Synonyms: mental retardation, autosomal recessive 48; MRT48; PROGRESSIVE ESSENTIAL TREMOR-SPEECH IMPAIRMENT-FACIAL DYSMORPHISM-INTELLECTUAL DISABILITY-ABNORMAL BEHAVIOR SYNDROME; SLC6A17-RELATED CONDITION
Parent terms: is a autosomal recessive intellectual developmental disorder
Evidence codes: IEA electronic annotation

Associated genes (1):
- slc6a17 (solute carrier family 6 member 17): implicated via orthology, IEA based on SLC6A17 (Hsa)
